Organism: Xenopus tropicalis
Source: Alliance of Genome Resources disease annotations
Evidence codes: IEA electronic annotation

Associated genes (5):
- btc (betacellulin): marker via orthology, IEA based on BTC (Hsa)
- daxx (death-associated protein 6): implicated via orthology, IEA based on DAXX (Hsa)
- mgmt (O-6-methylguanine-DNA methyltransferase): implicated via orthology, IEA based on MGMT (Hsa)
- slc2a2 (solute carrier family 2 member 2): marker via orthology, IEA based on SLC2A2 (Hsa)
- sstr4 (somatostatin receptor 4): marker via orthology, IEA based on SSTR4 (Hsa)

Further genes annotated to more specific terms (3):
met men1 igf1r

Disease: pancreatic endocrine carcinoma
An islet cell tumor that has material basis in epithelial cells.
Identifier: DOID:1798
Synonyms: carcinoma of endocrine pancreas; islet cell carcinoma; islet cell carcinomas; Islet Cell Tumor, Malignant; malignant neoplasm of islets of Langerhans; pancreatic neuroendocrine carcinoma
Parent terms: is a pancreatic cancer; is a islet cell tumor; is a adenocarcinoma
Child terms with annotated genes: gastrinoma (5)
